tRNA decay
Schizosaccharomyces pombe, Gene Ontology annotations

The chemical reactions and pathways resulting in the breakdown of tRNA, transfer RNA, a class of relatively small RNA molecules responsible for mediating the insertion of amino acids into the sequence of nascent polypeptide chains during protein synthesis.

Identifier: GO:0016078
Synonyms: tRNA breakdown; tRNA catabolic process; tRNA catabolism; tRNA degradation
Parent terms: is a tRNA metabolic process; is a RNA catabolic process
Child terms with annotated genes: tRNA surveillance (18)
Aspect: biological process
Evidence codes: IEA electronic annotation

Genes annotated directly (2):
- exo2 (exonuclease II Exo2): involved in, IEA
- tol1 (3'(2'),5'-bisphosphate nucleotidase/inositol-1,4-bisphosphate 1-phosphatase): involved in, IEA

Further genes annotated to more specific terms (16):
air1 cid14 csl4 cti1 dhp1 dis3 mtr3 mtr4 rrp4 rrp40 rrp41 rrp42 rrp43 rrp45 rrp46 rrp6
